MutSalpha complex
Drosophila melanogaster, Gene Ontology annotations

A heterodimer involved in the recognition and repair of base-base and small insertion/deletion mismatches. In human the complex consists of two subunits, MSH2 and MSH6.

Identifier: GO:0032301
Synonyms: MSH2/MSH6 complex
Parent terms: is a mismatch repair complex; is a nuclear protein-containing complex
Aspect: cellular component
Evidence codes: IBA biological aspect of ancestor

Genes annotated directly (2):
- Msh6 (Msh6): part of, IBA
- spel1 (spellchecker1): part of, IBA
